GO term: regulation of protein complex stability
Species: Arabidopsis thaliana
Database: Gene Ontology annotations
Description: Any process that affects the structure and integrity of a protein complex by altering the likelihood of its assembly or disassembly.
Identifier: GO:0061635
Parent terms: is a regulation of biological quality
Aspect: biological process
Evidence codes: IEA electronic annotation; IMP mutant phenotype

Genes annotated directly (2):
- AT1G26800 (RING/U-box superfamily protein): involved in, IMP PMID:29087340
- AT5G07020 (proline-rich family protein): acts upstream of or within, IMP PMID:25846821 | involved in, IEA
